fetal alcohol syndrome
Danio rerio, Alliance of Genome Resources disease annotations

A fetal alcohol spectrum disorder that results in severe mental and physical defects which can develop in a child when the mother drinks alcohol during pregnancy. The presenting features include craniofacial dysmorphology (microcephaly, smooth philtrum, thin upper lip, small eye openings), pre- and postnatal growth deficiency, and central nervous system dysfunction.

Identifier: DOID:0050665
Parent terms: is a fetal alcohol spectrum disorder; is a syndrome
Evidence codes: IEA electronic annotation

Associated genes (5):
- rhoab (ras homolog gene family, member Ab): marker via orthology, IEA based on Rhoa (Rno)
- rhocb (ras homolog family member Cb): marker via orthology, IEA based on Rhoa (Rno)
- rhoaa (ras homolog gene family, member Aa): marker via orthology, IEA based on Rhoa (Rno)
- rhoca (ras homolog family member Ca): marker via orthology, IEA based on Rhoa (Rno)
- rhoac (ras homolog gene family, member Ac): marker via orthology, IEA based on Rhoa (Rno)
